Organism: Homo sapiens
Source: MSigDB 2026.2.Hs, GO biological process

Members (8):
CYFIP2, CYFIP1, DOK5, AGT, TMEM108, AGTR2, WASF1, ZDHHC17

Set: GOBP_REGULATION_OF_NEUROTROPHIN_TRK_RECEPTOR_SIGNALING_PATHWAY
regulation of neurotrophin TRK receptor signaling pathway
Exact source: GO:0051386
